Disease: spinocerebellar ataxia 21
Species: Rattus norvegicus
Database: Rat Genome Database disease ontology annotations
Description: An autosomal dominant cerebellar ataxia that is characterized by progressive cerebellar ataxia, cognitive impairment, tremor, bradykinesia and rigidity.
Identifier: DOID:0050972
Synonyms: SCA21; spinocerebellar ataxia type 21; TMEM240-RELATED CONDITION
Parent terms: is a autosomal dominant cerebellar ataxia
Evidence codes: ISO sequence orthology

Genes annotated directly (1):
- Tmem240 (transmembrane protein 240): ISO from CTD; ISO from OMIM; ISO from ClinVar PMID:25070513
